congenital myasthenic syndrome
Homo sapiens, Alliance of Genome Resources disease annotations

A neuromuscular junction disease that is characterized by weakness and easy fatiguability resulting from a genetic defect at the junction where the nerve stimulates muscle activity that result in muscle weakness and may affect nerve cells (presynaptic), muscle cells (postsynaptic) or the space between nerve and muscle cells (synaptic).

Identifier: DOID:3635
Synonyms: congenital myasthenia; congenital myasthenia gravi; congenital myasthenia gravis; congenital myasthenic syndrome, dominant/recessive; congenital myasthenic syndromes; congenital slow-channel myasthenic syndrome
Parent terms: is a physical disorder; is a neuromuscular junction disease
Child terms with annotated genes: Compton-North congenital myopathy (1); congenital myasthenic syndrome 22 (1); congenital myasthenic syndrome 8 (1); congenital myasthenic syndrome 15 (1); congenital myasthenic syndrome 7 (4); congenital myasthenic syndrome 12 (1); congenital myasthenic syndrome 20 (1); congenital myasthenic syndrome 1A (2); congenital myasthenic syndrome 3C (1); congenital myasthenic syndrome 3B (1); congenital myasthenic syndrome 3A (1); congenital myasthenic syndrome 5 (1); congenital myasthenic syndrome 10 (1); congenital myasthenic syndrome 14 (1); congenital myasthenic syndrome 9 (1); congenital myasthenic syndrome 6 (1); congenital myasthenic syndrome 21 (1); congenital myasthenic syndrome 19 (1); congenital myasthenic syndrome 17 (1); congenital myasthenic syndrome 11 (1); congenital myasthenic syndrome 13 (1); congenital myasthenic syndrome 2C (1); congenital myasthenic syndrome 2A (1); congenital myasthenic syndrome 16 (1); developmental and epileptic encephalopathy 117 (1); Congenital Myasthenic Syndrome, Fast-Channel (3); Congenital Myasthenic Syndrome, with Facial Dysmorphism, associated with Acetylcholine Receptor Deficiency (2); congenital myasthenic syndrome 4 (1)
Evidence codes: IAGP association of genotype and phenotype; IEA electronic annotation

Associated genes (14):
- CHAT (choline O-acetyltransferase): implicated via orthology, IEA based on chata (Dre)
- CHRNA1 (cholinergic receptor nicotinic alpha 1 subunit): implicated via orthology, IEA based on chrna1 (Dre), unc-63 (Cel)
- CHRNA2 (cholinergic receptor nicotinic alpha 2 subunit): implicated via orthology, IEA based on unc-63 (Cel)
- CHRNA4 (cholinergic receptor nicotinic alpha 4 subunit): implicated via orthology, IEA based on unc-63 (Cel)
- CHRNA5 (cholinergic receptor nicotinic alpha 5 subunit): implicated via orthology, IEA based on unc-63 (Cel)
- CHRNB2 (cholinergic receptor nicotinic beta 2 subunit): implicated via orthology, IEA based on unc-63 (Cel)
- CHRNB3 (cholinergic receptor nicotinic beta 3 subunit): implicated via orthology, IEA based on unc-63 (Cel)
- MYO9A (myosin IXA): implicated, IAGP
- SLC25A1 (solute carrier family 25 member 1): implicated, IAGP
- SYT1 (synaptotagmin 1): implicated via orthology, IEA based on Syt1 (Dme)
- SYT2 (synaptotagmin 2): implicated, IAGP | implicated via orthology, IEA based on Syt1 (Dme)
- SYT5 (synaptotagmin 5): implicated via orthology, IEA based on Syt1 (Dme)
- SYT8 (synaptotagmin 8): implicated via orthology, IEA based on Syt1 (Dme)
- VAMP1 (vesicle associated membrane protein 1): implicated, IAGP

Further genes annotated to more specific terms (21):
- CHRND (cholinergic receptor nicotinic delta subunit)
- AGRN (agrin)
- MUSK (muscle associated receptor tyrosine kinase)
- DOK7 (docking protein 7)
- COLQ (collagen like tail subunit of asymmetric acetylcholinesterase)
- SCN4A (sodium voltage-gated channel alpha subunit 4)
- SLC5A7 (solute carrier family 5 member 7)
- SNAP25 (synaptosome associated protein 25)
- CNTN1 (contactin 1)
- COL13A1 (collagen type XIII alpha 1 chain)
- ALG14 (ALG14 UDP-N-acetylglucosaminyltransferase subunit)
- CHRNE (cholinergic receptor nicotinic epsilon subunit)
- RAPSN (receptor associated protein of the synapse)
- DPAGT1 (dolichyl-phosphate N-acetylglucosaminephosphotransferase 1)
- GFPT1 (glutamine--fructose-6-phosphate transaminase 1)
- ALG2 (ALG2 alpha-1,3/1,6-mannosyltransferase)
- CHRNB1 (cholinergic receptor nicotinic beta 1 subunit)
- CAST (calpastatin)
- PREPL (prolyl endopeptidase like)
- LRP4 (LDL receptor related protein 4)
- SLC18A3 (solute carrier family 18 member A3)
